Organism: Homo sapiens
Source: Human Phenotype Ontology gene annotations

Genes with this phenotype in their diseases (3):
- COL4A5: X-linked Alport syndrome (OMIM:301050, 183/207)
- COL4A3: X-linked Alport syndrome (OMIM:301050, 183/207)
- COL4A4: X-linked Alport syndrome (OMIM:301050, 183/207)

Phenotype: Reduced epidermal collagen IV alpha 5 chain staining
Diminished or absent collagen alpha5(IV) chain staining pattern in the epidermal basement membrane.
Identifier: HP:6001026
Parent terms: is a Abnormal cutaneous collagen fibril morphology
